Organism: Homo sapiens
Source: Enrichr library DisGeNET
Set type: genes associated with a disease
Resource: https://www.disgenet.org

Genes (46):
- SEPTIN9
- AADAC (arylacetamide deacetylase)
- ABO (ABO, alpha 1-3-N-acetylgalactosaminyltransferase and alpha 1-3-galactosyltransferase)
- ALAS2 (5'-aminolevulinate synthase 2)
- ARHGEF7 (Rho guanine nucleotide exchange factor 7)
- ASCC1 (activating signal cointegrator 1 complex subunit 1)
- BCL11A (BCL11 transcription factor A)
- CD19 (CD19 molecule)
- CD40 (CD40 molecule)
- CDR3 (Cerebellar degeneration-related autoantigen-3)
- CSF3 (colony stimulating factor 3)
- EPO (erythropoietin)
- EVA1C (eva-1 homolog C)
- FBXW4 (F-box and WD repeat domain containing 4)
- FLNA (filamin A)
- G6PD (glucose-6-phosphate dehydrogenase)
- GSR (glutathione-disulfide reductase)
- GSTA1 (glutathione S-transferase alpha 1)
- GSTM1 (glutathione S-transferase mu 1)
- GYPA (glycophorin A (MNS blood group))
- GYPB (glycophorin B (MNS blood group))
- GYPE (glycophorin E (MNS blood group))
- HBA1 (hemoglobin subunit alpha 1)
- HBA2 (hemoglobin subunit alpha 2)
- HBB (hemoglobin subunit beta)
- HBD (hemoglobin subunit delta)
- HBFQTL2 (hereditary persistence of fetal hemoglobin, heterocellular)
- HBG1 (hemoglobin subunit gamma 1)
- HBG2 (hemoglobin subunit gamma 2)
- HBS1L (HBS1 like translational GTPase)
- HUNK (hormonally up-regulated Neu-associated kinase)
- INSRR (insulin receptor related receptor)
- ITGA2B (integrin subunit alpha 2b)
- KLF1 (KLF transcription factor 1)
- KLF10 (KLF transcription factor 10)
- MYB (MYB proto-oncogene, transcription factor)
- NFE2L2 (NFE2 like bZIP transcription factor 2)
- NFKB1 (nuclear factor kappa B subunit 1)
- RN7SL263P (RNA, 7SL, cytoplasmic 263, pseudogene)
- SCD (stearoyl-CoA desaturase)
- SCT (secretin)
- SEA (S13 erythroblastosis (avian) oncogene homolog)
- SLC4A1 (solute carrier family 4 member 1 (Diego blood group))
- TGFB1 (transforming growth factor beta 1)
- UGT1A1 (UDP glucuronosyltransferase family 1 member A1)
- VHL (von Hippel-Lindau tumor suppressor)

Gene list: Hemoglobinopathies
